# high voltage-gated calcium channel activity

Organism: Bos taurus
Source: Gene Ontology annotations
Aspect: molecular function
Evidence codes: IBA biological aspect of ancestor; IEA electronic annotation

Enables the transmembrane transfer of a calcium ion by a high voltage-gated channel. A high voltage-gated channel is a channel whose open state is dependent on high voltage across the membrane in which it is embedded.

Genes annotated directly (2):
- CACNA1S (calcium voltage-gated channel subunit alpha1 S): enables, IEA
- CACNA1A (calcium voltage-gated channel subunit alpha1 A): enables, IEA

Genes annotated directly: enables, IBA (6):
CACNA1C CACNA1F CACNA1G CACNB1 CACNB2 CACNB3

Identifier: GO:0008331
Synonyms: high voltage gated calcium channel activity; high voltage-dependent calcium channel activity
Parent terms: is a voltage-gated calcium channel activity
